GO term: DNA replication factor C complex
Species: Bos taurus
Database: Gene Ontology annotations
Description: A complex that loads the DNA polymerase processivity factor proliferating cell nuclear antigen (PCNA) onto DNA, thereby permitting processive DNA synthesis catalyzed by DNA polymerase. In eukaryotes the complex consists of five polypeptides.
Identifier: GO:0005663
Synonyms: activator 1 complex; RFC complex
Parent terms: is a protein-containing complex; part of replication fork
Aspect: cellular component
Evidence codes: IBA biological aspect of ancestor; IEA electronic annotation

Genes annotated directly (5):
- RFC3 (replication factor C subunit 3): part of, IBA
- RFC5 (replication factor C subunit 5): part of, IBA
- RFC2 (replication factor C subunit 2): part of, IBA
- RFC4 (replication factor C subunit 4): part of, IBA; IEA
- RFC1 (replication factor C subunit 1): part of, IEA
